# fibrosis

Organism: Homo sapiens
Source: Harmonizome dataset GeneRIF Biological Term Annotations
Set type: biological term
Association: gene-biological term associations from literature-supported statements describing functions of genes
Measurement: association by literature curation

Genes (731):
A2M, ABCA3, ABCB1, ABCB11, ABCB4, ABCC1, ACADVL, ACE, ACE2, ACTA2, ACTG2, ADAM12, ADAM17, ADAM33, ADIPOQ, ADM, ADORA2A, ADRB1, ADRB2, ADRB3, AEBP1, AFP, AGER, AGT, AGTR1,
AGTR2, AHR, AKT1, ALOX5, AMBP, ANGPT1, ANGPT2, ANO1, ANP32A, ANXA1, ANXA2, ANXA5, AOC3, APCS, APLN, APOA1, APOC3, APOE, AQP2, AQP3, AREG, ARID3A, ARSB, ASGR2, ATM,
ATP2B4, AZIN1, B3GAT1, BAMBI, BAX, BCHE, BCL2, BDKRB1, BECN1, BEST1, BGLAP, BIRC5, BMP1, BMP2, BMP3, BMP4, BMP7, BMPR2, BPI, BPIFA1, BPIFB1, BRAF, BRD2, BRD4, C5,
CALCR, CALR, CAMP, CANX, CAPN1, CASP1, CAST, CAV1, CCL11, CCL17, CCL18, CCL2, CCL21, CCL3, CCL4, CCL5, CCN2, CCN4, CCNB1, CCND1, CCR2, CCR6, CCR7, CD14, CD163,
CD1C, CD226, CD34, CD36, CD40LG, CD44, CDC42, CDH1, CDH11, CDH2, CDK1, CDKN1A, CDKN2A, CDX2, CEACAM3, CEACAM6, CEBPB, CFTR, CHGA, CHI3L1, CHIT1, CHRM3, CLCA1, CLCA4, CLCN2,
CLCN3, CLDN1, CLDN5, CLEC9A, CMA1, CNR1, COL18A1, COL1A1, COL1A2, COL3A1, COMMD1, COMP, CP, CPT1A, CR1, CR2, CREG1, CRLF1, CRP, CSF1, CSF2, CSF3, CSK, CSRP1, CST3,
CTF1, CTNNB1, CTSL, CTSS, CTSV, CX3CL1, CX3CR1, CXCL10, CXCL11, CXCL12, CXCL13, CXCL16, CXCL5, CXCL8, CXCL9, CXCR1, CXCR2, CXCR3, CXCR4, CYBA, CYBB, CYCS, CYP11B2, CYP1A1, CYP2D6,
CYP2E1, CYP7A1, DCK, DCN, DCTN4, DCXR, DDAH1, DDIT3, DDR1, DDR2, DDX5, DEFA1, DEFB1, DES, DHCR7, DICER1, DKK1, DKK4, DNAJC5, DOK5, DPP4, DRD4, EDN1, EDNRA, EGF,
EGFR, EGR1, EGR2, EID1, ELANE, ELF2, ELMOD2, ELN, ELOVL6, ENG, ENPP2, ENTPD1, ENTPD3, EPO, ERBB2, ERBB3, ERCC2, ETS1, ETS2, EXOSC10, F2, F2R, F2RL1, F2RL2, F3,
FADS1, FADS2, FAM111B, FAN1, FAS, FASLG, FBRS, FCGR2A, FCGR3B, FDFT1, FDPS, FERMT2, FGF10, FGF2, FGF7, FGF9, FGFR2, FGL2, FHIT, FKBP8, FLI1, FLNA, FLT1, FMOD, FN1,
FOS, FOSL2, FOXA2, FOXM1, FOXO3, FOXP3, FST, FTH1, FURIN, FXYD5, FZD1, FZD4, GATA6, GC, GCKR, GCLC, GDF15, GGT1, GH1, GHSR, GJA1, GLIS2, GNA12, GOLM1, GOPC,
GOT1, GPT, GREM1, GRHL1, GRN, GSK3A, GSTA1, GSTM1, GSTP1, GSTT1, GUSB, HABP2, HAMP, HAVCR2, HBA1, HBB, HDAC7, HEY1, HFE, HGF, HIF1A, HIPK2, HLA-A, HLA-B, HLA-DRB1,
HMGB1, HMOX1, HNF1A, HPGDS, HPS4, HSP90AA1, HSPA4, HSPBP1, ICAM1, ID1, IFNAR2, IFNG, IFNGR1, IFNL3, IFNLR1, IFRD1, IGF1, IGF1R, IGF2, IGFBP3, IGFBP5, IGFBP7, IL10, IL11, IL12B,
IL13, IL13RA2, IL16, IL17A, IL18, IL1A, IL1B, IL1RN, IL20, IL22, IL25, IL33, IL34, IL4, IL5, IL6, IL6R, IL6ST, IL7, IL7R, IL9, ILK, ING4, INHBA, INSR,
IRAK1, IRF1, ITGA2B, ITGA3, ITGAE, ITGAV, ITGB1, ITGB6, JAK2, JMJD6, JUN, KANK1, KCND3, KDM6B, KHSRP, KIF21A, KITLG, KL, KLF11, KLF15, KLF2, KLRK1, KRT18, KRT19, KRT8,
LCLAT1, LCN2, LEP, LEPR, LGALS3, LGALS9, LMNA, LMTK2, LOX, LOXL2, LPAR1, LPIN1, LRP5, MAP3K7, MAPK1, MAPK14, MAPK3, MAPK7, MAPK8, MARCO, MAS1, MASP1, MASP2, MBL2, MDK,
MDM2, MECP2, MET, METAP2, MICA, MIF, MIR122, MIR126, MIR135A1, MIR135A2, MIR143, MIR145, MIR150, MIR155, MIR192, MIR200A, MIR200B, MIR200C, MIR205, MIR21, MIR210, MIR221, MIR222, MIR26A1, MIR29A,
MIR29B1, MIR30A, MIR31, MIR34A, MIR454, MIR92A1, MIR96, MME, MMP1, MMP12, MMP13, MMP19, MMP2, MMP3, MMP7, MMP9, MPL, MPO, MRC1, MSR1, MSRA, MT-ND4, MTHFR, MUC1, MUC4,
MUC5AC, MUC5B, MYCL, MYH7, NAB2, NAMPT, NCAM1, NCAN, NCF1, NCF2, NCR1, NEWENTRY, NFE2L2, NFKB1, NFKBIA, NGF, NGFR, NHERF1, NLRP1, NLRP3, NME1, NME2, NOD2, NOS2, NOS3,
NOTCH1, NOTCH3, NOTCH4, NOX4, NPHP3, NPPA, NPPB, NPR2, NR1H3, NR1H4, NR1I3, NR2E3, NR3C1, NR3C2, NTF4, NTRK2, NUCB2, OCLN, OGG1, ORAI1, OSM, P2RY6, PAX2, PCNA, PCOLCE,
PDCD4, PDE1A, PDGFA, PDGFB, PDGFC, PDGFRA, PDGFRB, PDIA3, PECAM1, PEPD, PGF, PHKG2, PHOX2A, PI3, PIK3CG, PIN1, PINK1, PLA2G2A, PLA2G5, PLAU, PLAUR, PLOD2, PNPLA3, PON1, POSTN,
PPARA, PPARG, PPARGC1A, PPP2CA, PPP3CA, PRG2, PRKAA1, PRKAA2, PRKCA, PRKCB, PRKCD, PRKCE, PRLR, PROM1, PRRX1, PRSS8, PTEN, PTGS1, PTGS2, PTH, PTK2, PTN, PTPN13, PTX3, RAC1,
RACK1, RARRES1, RB1CC1, RBP1, RCN1, RELA, REN, RETN, RETNLB, RGS3, RGS5, RHOA, RIPK3, RLN1, RNF7, ROBO4, ROCK1, ROCK2, RTN4, S100A1, S100A9, S1PR1, S1PR2, S1PR3, SCAI,
SCD, SCGB3A2, SCN5A, SCNN1A, SCNN1B, SCNN1G, SDC1, SELP, SEMA4C, SEMA7A, SERPINA1, SERPINA12, SERPINB1, SERPINB3, SERPINB4, SERPINE1, SERPINE2, SERPINF1, SERPINH1, SFRP1, SFRP2, SFTPA1, SFTPA2, SFTPB, SFTPC,
SFTPD, SGK1, SHH, SIRT6, SLC15A2, SLC26A3, SLC26A9, SLC29A1, SLC4A7, SLC6A14, SLC9A3, SLIT2, SLPI, SMAD1, SMAD2, SMAD3, SMAD7, SMTN, SMURF2, SNAI1, SNRNP35, SOCS1, SOCS3, SOD1, SOD2,
SOD3, SOST, SOX9, SP1, SPARC, SPHK1, SPINK1, SPINT1, SPINT2, SPP1, SRXN1, SSPN, STAT1, STAT3, STAT4, STAT6, STMN2, STUB1, STX2, STX6, SULF2, TAC1, TAFAZZIN, TAP1, TAP2,
TBX3, TCF3, TCF7L2, TCN2, TERC, TERT, TF, TGFA, TGFB1, TGFB2, TGFB3, TGFBI, TGFBR2, TGM2, THBD, THG1L, THY1, TIMP1, TIMP2, TIMP3, TLR1, TLR2, TLR3, TLR4, TLR5,
TLR7, TLR9, TMBIM6, TMEM67, TNC, TNF, TNFAIP3, TNFRSF10A, TNFRSF10B, TNFRSF11B, TNFRSF1A, TNFSF10, TNFSF11, TNFSF12, TNFSF13B, TNNI3, TOM1, TOMM40, TP53, TP63, TPMT, TRAP1, TREM1, TRPC6, TRPM7,
TRPV4, TSLP, TUBB2B, TUBB3, TWIST1, TXN, TXNRD2, TYMP, UCHL1, USF2, VAMP3, VCAM1, VCP, VDR, VEGFA, VEGFC, VHL, VIM, VWF, WFDC2, WNT4, WNT7B, XIAP, XRCC1, YAP1,
YWHAQ, YY1, ZEB1, ZFP36, ZNF267, ZNF467
